# PMC3666388 F5

Organism: Homo sapiens
Source: Enrichr library PFOCR Pathways 2023
Set type: genes read from a pathway figure of a published paper
Resource: https://pfocr.wikipathways.org/

Genes (9):
VEGFA SOX7 FLT1 ETV2 GATA2 FLT4 ETV6 FLI1 EGFL7

Study: PMC3666388
